# stomach glandular region mesenchyme

Organism: Mus musculus
Source: Alliance of Genome Resources curated wild-type expression
Aspect: anatomical structure

Genes expressed here (2):
- Arf4 (ARF GTPase 4): (TS23, RNA in situ) PMID:21267068
- Pcdh19 (protocadherin 19): (TS26, RNA in situ) PMID:16682261

Identifier: EMAPA:17624
Parent terms: is a stomach mesenchyme; part of stomach glandular region
